Organism: Sus scrofa
Source: Gene Ontology annotations
Aspect: molecular function
Evidence codes: EXP inferred from experiment; IBA biological aspect of ancestor; IEA electronic annotation

Genes annotated directly (1):
- GLUD1: enables, EXP PMID:8240242; IBA; IEA

GO term: L-glutamate dehydrogenase (NAD+) activity
Catalysis of the reaction: L-glutamate + NAD+ + H2O = 2-oxoglutarate + NH4+ + NADH + H+.
Identifier: GO:0004352
Parent terms: is a L-glutamate dehydrogenase [NAD(P)+] activity
